microRNA set: NONMMUG017814
Species: Mus musculus
Database: miEAA, NPInter mature

microRNAs (1):
mmu-miR-344e-3p
